LINC00847
Homo sapiens, Enrichr library lncHUB lncRNA Co-Expression

Set type: genes whose expression correlates most with the named gene across public RNA-seq samples
Resource: https://amp.pharm.mssm.edu/lnchub/

Genes (100):
PBXIP1, NINJ1, ZNF19, DELE1, MGAT1, CABLES1, ZNF346, C11orf68, DCAKD, ELAC1, SNHG32, DET1, NFKBIL1, GMPR2, CAMLG, TMEM129, SNTA1, MAP2K5, CDKL3, EZH1, TCEAL8, RILPL1, FAM218A, RRAGB, HACL2,
DBP, VPS11, C12orf76, ARMCX2, MDP1, EID2B, TRIM41, UBXN1, ENTREP1, GAPDHS, TXNDC15, ZNF132, CTSF, ARIH2OS, MTFR1L, TMEM42, FBXO7, SNURF, RRAGD, LYRM9, GABARAP, SMIM29, FIS1, SERINC4, ZNF135,
ISCA2, FAM53B, REEP5, CPQ, NDFIP1, UBXN6, LURAP1, IGBP1, ZFYVE1, FLYWCH1, CIRBP, ZBTB22, STK32A, MPV17, TSHR, PHF1, LETMD1, ZNF671, FUZ, RETREG2, ARMCX6, ZBED11, VEGFB, ZNF835, PPP5D1P,
LRRN4CL, ZBED8, TG, APH1B, MTCH1, PKNOX2, LRMDA, SLC27A1, NICN1, USP51, RXRB, CBY3, UCK1, BEX4, ZBTB4, ZSCAN26, ZSCAN18, HSD17B14, KAT5, HDAC5, BBS1, RING1, SKP1, INPP5K, PFDN5
